Organism: Drosophila melanogaster
Source: FlyEnrichr library KEGG 2019
Set type: genes taking part in a curated pathway

Genes (55):
- Vps36 (Vacuolar protein sorting 36)
- htl (heartless)
- Cdc42 (Cell division cycle 42)
- cpb (capping protein beta)
- nuf (nuclear fallout)
- CG5498 (uncharacterized protein)
- Arpc3A (Actin-related protein 2/3 complex, subunit 3A)
- Vps45 (Vacuolar protein sorting 45)
- Hrs (Hepatocyte growth factor regulated tyrosine kinase substrate)
- AP-2mu (Adaptor Protein complex 2, mu subunit)
- Mvb12 (Multivesicular body subunit 12)
- WASp (WASp)
- Cbl (Cbl proto-oncogene)
- Vps2 (Vacuolar protein sorting 2)
- babo (baboon)
- shi (shibire)
- Rab8 (Rab8)
- CCDC53 (Coiled-coil domain containing 53)
- cpa (capping protein alpha)
- Snx3 (Sorting nexin 3)
- ArfGAP1 (ADP-ribosylation factor GTPase activating protein 1)
- Stam (Signal transducing adaptor molecule)
- InR (Insulin-like receptor)
- PIP4K (Phosphatidylinositol 5-phosphate 4-kinase)
- lqf (liquid facets)
- Chc (Clathrin heavy chain)
- lsn (larsen)
- Arpc3B (Actin-related protein 2/3 complex, subunit 3B)
- elgi (early girl)
- Rab5 (Rab5)
- Su(dx) (Suppressor of deltex)
- Snx6 (Sorting nexin 6)
- Rab7 (Rab7)
- Rab10 (Rab10)
- AP-2sigma (Adaptor Protein complex 2, sigma subunit)
- Vps4 (Vacuolar protein sorting 4)
- Vps35 (Vacuolar protein sorting 35)
- Past1 (Putative Achaete Scute Target 1)
- step (steppke)
- spartin (spartin)
- aPKC (atypical protein kinase C)
- sktl (skittles)
- Traf6 (TNF-receptor-associated factor 6)
- Snx1 (Sorting nexin 1)
- Efa6 (Exchange factor for Arf 6)
- ArfGAP3 (ADP-ribosylation factor GTPase activating protein 3)
- AP-2alpha (Adaptor Protein complex 2, alpha subunit)
- Nedd4 (Nedd4)
- Rab11 (Rab11)
- Rho1 (Rho1)
- Pld (Phospholipase D)
- garz (gartenzwerg)
- Khc (Kinesin heavy chain)
- Git (G protein-coupled receptor kinase interacting ArfGAP)
- CG9014 (uncharacterized protein)

Gene list: Vrp1
